Organism: Homo sapiens
Source: CellMarker 2.0
Tissue: Umbilical vein
Condition: normal

Marker genes (4):
- THY1 (Thy-1 cell surface antigen): reported as CD90; experiment (PMID 22391187)
- PTPRC (protein tyrosine phosphatase receptor type C): reported as CD45; experiment (PMID 22391187)
- CD34 (CD34 molecule): experiment (PMID 22391187)
- ITGB1 (integrin subunit beta 1): reported as CD29; experiment (PMID 22391187)

Cell type: Mesenchymal stem cell, Umbilical vein
Cell Ontology: CL:0000134
Papers: [Effect of conditioned medium of mesenchymal stem cells on proliferation, migration and adhesion of human umbilical vein endothelial cells]. Zhongguo shi yan xue ye xue za zhi 2012 (PMID 22391187)
